# presynaptic intermediate filament cytoskeleton (GO:0099182)

Organism: Homo sapiens
Source: miEAA, GO Annotations indirect mature

microRNAs (145):
hsa-miR-103a-3p hsa-miR-107 hsa-miR-1207-5p hsa-miR-122-3p hsa-miR-1224-3p hsa-miR-1228-3p hsa-miR-124-3p hsa-miR-1271-3p hsa-miR-1273h-5p hsa-miR-1301-5p hsa-miR-142-3p hsa-miR-149-3p hsa-miR-155-5p hsa-miR-1909-3p hsa-miR-1915-3p hsa-miR-192-5p hsa-miR-193b-3p hsa-miR-197-3p hsa-miR-1976 hsa-miR-212-5p hsa-miR-214-5p hsa-miR-215-5p hsa-miR-219a-1-3p hsa-miR-221-3p hsa-miR-23b-3p
hsa-miR-25-3p hsa-miR-30b-3p hsa-miR-3149 hsa-miR-3160-3p hsa-miR-3174 hsa-miR-3190-5p hsa-miR-3192-5p hsa-miR-32-5p hsa-miR-328-3p hsa-miR-34a-5p hsa-miR-363-3p hsa-miR-367-3p hsa-miR-3672 hsa-miR-3675-3p hsa-miR-3685 hsa-miR-3689a-3p hsa-miR-3689b-3p hsa-miR-3689c hsa-miR-3689d hsa-miR-371a-5p hsa-miR-371b-5p hsa-miR-372-5p hsa-miR-373-5p hsa-miR-377-5p hsa-miR-378a-5p
hsa-miR-384 hsa-miR-3925-3p hsa-miR-3926 hsa-miR-3934-5p hsa-miR-4267 hsa-miR-4279 hsa-miR-4294 hsa-miR-4321 hsa-miR-4325 hsa-miR-4454 hsa-miR-4487 hsa-miR-4537 hsa-miR-455-3p hsa-miR-4676-5p hsa-miR-4684-5p hsa-miR-4710 hsa-miR-4712-5p hsa-miR-4722-3p hsa-miR-4726-3p hsa-miR-4728-5p hsa-miR-4735-5p hsa-miR-4763-3p hsa-miR-4775 hsa-miR-4786-5p hsa-miR-490-3p
hsa-miR-493-3p hsa-miR-498-5p hsa-miR-508-5p hsa-miR-513c-5p hsa-miR-514b-5p hsa-miR-548s hsa-miR-550a-3-5p hsa-miR-550a-5p hsa-miR-5571-3p hsa-miR-558 hsa-miR-564 hsa-miR-5690 hsa-miR-571 hsa-miR-575 hsa-miR-590-3p hsa-miR-6073 hsa-miR-6086 hsa-miR-616-5p hsa-miR-6499-3p hsa-miR-6502-5p hsa-miR-6514-3p hsa-miR-6516-5p hsa-miR-6722-3p hsa-miR-6727-3p hsa-miR-6746-5p
hsa-miR-6747-3p hsa-miR-6764-5p hsa-miR-6767-3p hsa-miR-6771-3p hsa-miR-6771-5p hsa-miR-6779-5p hsa-miR-6780a-5p hsa-miR-6785-5p hsa-miR-6790-3p hsa-miR-6799-5p hsa-miR-6808-5p hsa-miR-6811-3p hsa-miR-6813-3p hsa-miR-6819-3p hsa-miR-6821-3p hsa-miR-6840-3p hsa-miR-6847-3p hsa-miR-6849-3p hsa-miR-6851-5p hsa-miR-6858-3p hsa-miR-6864-3p hsa-miR-6872-3p hsa-miR-6877-3p hsa-miR-6883-5p hsa-miR-6893-5p
hsa-miR-7106-5p hsa-miR-764 hsa-miR-766-3p hsa-miR-769-5p hsa-miR-770-5p hsa-miR-7703 hsa-miR-7847-3p hsa-miR-7851-3p hsa-miR-7854-3p hsa-miR-7855-5p hsa-miR-7975 hsa-miR-7977 hsa-miR-874-5p hsa-miR-891a-3p hsa-miR-921 hsa-miR-92a-1-5p hsa-miR-92a-3p hsa-miR-92b-3p hsa-miR-940 hsa-miR-96-5p
